Organism: Homo sapiens
Source: TransmiR v3, ChIP-seq

Level 1: binding at a predicted promoter (2):
- hsa-mir-8089
- hsa-mir-12136

Transcription factor: ZNF747 (zinc finger protein 747)
